Relations of Homo sapiens THUMPD1 in curated interaction databases, through Pathway Commons

THUMPD1 interacts with BAG1 (BioGRID) [PMID 26344197]; BLMH (BioGRID) [PMID 35831314]; BRD4 (BioGRID) [PMID 32416067]; CCL26 (BioGRID) [PMID 33961781]; CES2 (BioGRID) [PMID 35831314]; CFTR (IntAct) [PMID 36012204]; COL10A1 (BioGRID) [PMID 33961781]; DDX1 (BioGRID) [PMID 26344197]; DDX21 (BioGRID) [PMID 26186194, 33961781]; ETS1 (IntAct/BioGRID) [PMID 25609649]; FAIM (BioGRID) [PMID 35831314]; FDXACB1 (IntAct/BioGRID) [PMID 26186194, 28514442, 33961781]; GLUD1 (BioGRID) [PMID 35831314]; GRSF1 (BioGRID) [PMID 32877691]; H2AX (BioGRID) [PMID 33961781]; HARS1 (BioGRID) [PMID 26344197]; HEXIM1 (BioGRID) [PMID 29845934]; HSPA1A (BioGRID) [PMID 32687490]; HSPA1B (BioGRID) [PMID 32687490]; HSPA7 (BioGRID) [PMID 32687490]; LARP7 (BioGRID) [PMID 29845934]; LIN28A (BioGRID) [PMID 33961781]; LMNA (BioGRID) [PMID 32344865]; LUM (IntAct/BioGRID) [PMID 28514442, 33961781]; MEPCE (BioGRID) [PMID 29845934].
THUMPD1 interacts with MMUT (BioGRID) [PMID 35831314]; MTO1 (BioGRID) [PMID 26186194]; MYC (BioGRID) [PMID 35013218]; NAA25 (BioGRID) [PMID 35831314]; NAP1L1 (BioGRID) [PMID 22863883]; NAT10 (IntAct/BioGRID) [PMID 25653167, 26186194, 28514442, 33961781]; NDRG1 (BioGRID) [PMID 26344197]; NOP16 (BioGRID) [PMID 33961781]; NUP35 (BioGRID) [PMID 32344865]; OGT (BioGRID) [PMID 32994395]; OPTN (BioGRID) [PMID 33961781]; OXSR1 (BioGRID) [PMID 26344197]; PDXK (BioGRID) [PMID 35831314]; PLEKHA4 (BioGRID) [PMID 31091453]; PPP2R2A (BioGRID) [PMID 22863883]; PRKN (BioGRID) [PMID 35256949, 35509820]; PUS1 (IntAct/BioGRID) [PMID 26186194, 28514442, 33961781]; PUS7 (IntAct/BioGRID) [PMID 26186194, 28514442, 33961781]; QTRT1 (IntAct/BioGRID) [PMID 26186194, 28514442, 33961781]; QTRT2 (BioGRID) [PMID 33961781]; RANGRF (BioGRID) [PMID 22939629]; RNASEH2B (BioGRID) [PMID 35831314]; RPL26L1 (BioGRID) [PMID 33961781]; SYNCRIP (BioGRID) [PMID 26344197]; TARS2 (BioGRID) [PMID 35831314].
THUMPD1 interacts with TAS2R41 (IntAct/BioGRID) [PMID 28514442, 33961781]; THUMPD3 (BioGRID) [PMID 22939629, 26344197]; TIPARP (BioGRID) [PMID 35439318]; TP53 (IntAct) [PMID 34591642]; TRIM28 (BioGRID) [PMID 29955894]; TRIM67 (BioGRID) [PMID 36215168]; YAP1 (BioGRID) [PMID 22939629]; YBX1 (IntAct/BioGRID) [PMID 28514442, 33961781]; ZC3H8 (IntAct/BioGRID) [PMID 26186194, 28514442, 33961781]; ZNF691 (BioGRID) [PMID 33961781]; ZRANB1 (BioGRID) [PMID 35944360].